Set: Prothrombin time increased
Species: Homo sapiens
Database: Enrichr library DisGeNET
Set type: genes associated with a disease
Resource: https://www.disgenet.org

Genes (11):
- ACAD9 (acyl-CoA dehydrogenase family member 9)
- F10 (coagulation factor X)
- F2 (coagulation factor II, thrombin)
- F5 (coagulation factor V)
- F7 (coagulation factor VII)
- GNE (glucosamine (UDP-N-acetyl)-2-epimerase/N-acetylmannosamine kinase)
- LMNA (lamin A/C)
- NR1H4 (nuclear receptor subfamily 1 group H member 4)
- PMM2 (phosphomannomutase 2)
- PRF1 (perforin 1)
- ZMPSTE24 (zinc metallopeptidase STE24)
